GOBP_NEGATIVE_REGULATION_OF_TRIGLYCERIDE_CATABOLIC_PROCESS
Homo sapiens, MSigDB 2026.2.Hs, GO biological process

negative regulation of triglyceride catabolic process

Exact source: GO:0010897

Members (7):
- APOC1 (apolipoprotein C1)
- APOC3 (apolipoprotein C3)
- GPLD1 (glycosylphosphatidylinositol specific phospholipase D1)
- PAK4 (p21 (RAC1) activated kinase 4)
- PLIN1 (perilipin 1)
- PLIN5 (perilipin 5)
- SORL1 (sortilin related receptor 1)
